HACAT
Homo sapiens, Enrichr library ARCHS4 Cell-lines

Set type: genes most highly and specifically expressed in a cell line or tissue across uniformly processed public RNA-seq samples
Resource: http://amp.pharm.mssm.edu/archs4

Genes (2394):
POU2F3, SERPINB7, RAB43P1, CEACAM7, MAP3K8, KCTD9P3, BMS1P7, NEDD4, AFAP1L2, SNRPGP5, AHNAK, PKN2, LCE3E, CYCSP2, PROKR2, H2BC7, FAM187A, OTUD7B, RAB19, EEF1A1P38, TOR1AIP2, CNTN4, IQCH, ENDOD1, KCNE4,
SPRR1A, KCTD9P4, CCDC85A, PLEK2, STX19, ENPP7P4, MALL, EEF1A1P32, PPIAP14, ANXA3, FABP5P15, HSP90AB4P, ZNF587P1, TP63, UGT1A4, CDA, HES2, GGCT, MTATP6P29, KIF3B, CTDSPL2, SEMA5A, GBP4, H3C9P, ZNF460,
TRIP11, H2AC20, SACK1B, DPY19L4, RPL7P12, FTH1P16, PDLIM4, AK4, SLC16A5, SETP21, B3GALT4, CNTNAP3P2, TPI1P4, AOC1, THAP12P8, TFEC, SEC14L2, IL1RAP, BNIP3P16, RNF144B, SUCO, PLB1, ZBTB41, SERPINB4, LCE1C,
DKK3, TINCR, CTNND1, SWT1, RPL30P7, ZDHHC4P1, CRACDL, DHRS3, RPL4P5, SLC25A24, AMOTL1, SPRR3, CAPN3, ARHGAP29, DDX60, HBEGF, GRIP1, HMCN2, TBL1XR1, SMAD3, E2F1, BCL10, RSF1, VPS41, TUFT1,
RIPK3, PCNAP3, ATP5F1AP10, EDDM3B, MACC1, IL18, AADACP1, RPS15AP10, RPL23AP11, TIMM9P2, KRT80, LPAR6, PIK3C2A, MZT1P1, H2BC14, RPSAP24, LAMC2, KIAA0513, PTCH2, DNAI7, GREB1L, MOB3C, KLHL28, IFNL1, ZNF287,
RYK, PPIAL4E, TMPRSS7, TTC22, SYK, PRKCH, UGT1A10, PSG9, PKP1, EEF1GP5, BTF3L4P1, SEMA4A, RPS27P29, RAB27B, MMP2, DUOX1, STARD13, RPL30P14, RPL26P34, RPL12P19, H2BC3, VWA2, RPL12P8, CD101, MTND1P36,
ITGBL1, SVIL2P, TUBG1P, MPEG1, DGKH, CTAGE8, CFAP46, WNT4, PLEKHG1, TSPAN11, MAP3K9, RPL36AP41, S100A2, RAPGEF5, UPK1B, GPR39, MDGA1, IRX2, TFPI2, SLC12A2, RPL12P30, MYO1E, NANOS1, OR7E19P, ABCB11,
MATCAP2, EIF2S2P3, TMEM170A, H2AC7, UGT1A6, LY6D, NPY4R, TPT1P11, RPS4XP3, SPIN1, ACTBP1, PRSS33, CYP4F12, MTAPP2, EGFL6, KLK6, TXNP4, IQANK1, NANOGP5, UBE2D3P1, ARHGAP12, HSD3BP4, TMEM265, IFNB1, PTGS2,
NCOA7, ANXA4, RPS9P1, IGFL1, DPYD, KTN1, TGIF1P1, SLFN5, ADGRF1, DYNC1LI2, RPL5P18, MTCO3P24, ATP8A1, SCGB1A1, MAPK6P2, EFEMP1, HERC2P11, FLG, BNIP3P26, TINAGL1, THBD, IFI44L, KRT77, PSG5, RPL12P47,
OCLN, ELOCP21, IKZF2, CDKN2B, PCDH1, LXN, YBX2P1, TNIK, PPIAP32, MTRNR2L1, ELMO3, THSD1, KRT5, KRT16P4, TPT1P10, ADAM8, PAK6, RGS20, UBA52P8, MMP13, ADAM23, GXYLT1P2, RPL39P18, UEVLD, AK4P2,
THEM5, PPIAP7, MTUS2, TNFSF9, PIK3C2G, CDH8, CLEC2B, KCNK10, SYTL3, TENT5B, CDH26, ST6GALNAC1, PLCXD3, GATA3, PTHLH, ADORA2BP1, HSPE1P13, RPS24P13, KRT8P8, PKP2, ARPC3P1, H3P12, KCNS2, EEF1A1P3, DENND10,
RPL5P33, MMP28, MINAR2, NACA2, RPL24P8, IFNWP19, FRMD4B, SHROOM4, TCEAL3, OASL, TGFBI, RPL38P3, NAP1L2, TNPO1P1, SERPINB2, LORICRIN, OR8R1P, KRT78, ZFP37, WNT7A, RPL21P67, EBAG9P1, NEK11, LIMS3, SNX16,
BLZF1, KRT18P3, CACNG4, TUBBP5, RABGAP1, IVL, FLG2, TCEA1, PSG8, GPX2, MEMO1P1, FBXO34, CRIP1, HOXA7, DHRS9, BNIP3P42, UGT1A5, STAP2, NAB1, SYTL2, HMGB1P3, HMGB1P7, ZNF725P, CFAP43, UBE2D1,
IL38, CYB5B, TCP11L2, OR1L6, PCDH7, MICAL2, RPL21P12, ZSCAN29, MXRA5Y, CEACAM6, PPL, HNRNPCP8, BRAFP1, EEF1A1P42, RHOV, LAMA3, PGLYRP4, ATP1B3P1, TULP4, TMEM238L, PSMC1P6, ATP6V0D2, HSPE1P5, UGT1A3, RPS24P16,
ZDHHC20, C7orf57, ANXA10, ALDH8A1, CAMK2N1, PALS1, NFASC, HSD3B1, KRT16P2, LNPEP, RPSAP52, OLR1, NHLRC1, IGSF9, IFIH1, GPRC5A, B3GNT3, ZNF624, RPL21P41, INTS4P1, SPINK5, RPL21P120, MPZL3, ZNF462, TJP3,
RSAD2, RPL21P121, IL1RN, CRNN, TMEM14EP, WFDC2, PCDHGB4, GAD1, HECW2, STEAP4, ATMIN, MTND4P15, SLC1A3, HDX, OR4C6, RASSF10, SBF2, AKTIP, CIMAP2, TMCC3, SPG11, FBXW10, IL36R, MBNL2, TIMM9P1,
RPS18P13, RPL7P53, CAVIN3, SUB1P4, ZNF836, CAMK2G, IFNLR1, DUOX2, RPL17P2, PARP9, SUMO2P15, HSPD1P16, RPL7AP7, RPL9P30, H2AC4, SEPTIN7P1, KIAA1671, CTSS, CBLC, SLC8A1, RPL21P136, PLSCR2, FRK, SCEL, LGALS8,
KLHL24, H2BC6, ARK2C, KRTCAP3, PARP14, ASPG, RAD51AP2, RPS15AP32, HOXD10, MTRNR2L13, KRT17P2, H4C4, CXCR2, CABP5, ARHGEF35, DDX18P5, WFDC6, EEF1A1P28, INPP1, CDCP1, BMPER, SPTLC3, MAPK10, CAMK1G, ID1,
HEPHL1, TMEM87A, PSAPL1, UST, H3-5, ARHGDIB, ZNF484, SMG1P6, OVOL2, MAPK6P3, SCNN1A, RPL13AP7, ZNF625-ZNF20, BLOC1S2P1, ELF1, FOXF2, EEF1A1P33, RIMBP3C, RPL23AP44, RPL21P119, ADAM20, PLAU, ARAP2, CDH4, IFI16,
IFNL3, PPIAP2, CCNDBP1, BTBD16, XG, SACK1F, TMSB4XP1, MCC, PHLDB2, FTH1P23, FAM110C, KIAA0040, MXRA5, ACTR3C, HAS3, HMGN2P20, RPSAP16, GAPDHP33, CARD11, LCA5, RNF152, NPM2, RPL30P15, H3C6, ACSL3,
CLDN7, CTAGE15, DAPK2, MX2, GCNT4, H1-1, ZNF124, RNASEL, RPL27AP8, TSPAN15, RHBDL2, S100P, CORO2A, RBBP4P2, RPS20P31, MPPED2, PRR9, TRPM7, GAST, RPS15AP12, BTC, DSC2, NBPF14, ZNF132, SEMA3D,
DYNLRB2, GPNMB, CSTA, HIF1AP1, ENTPD3, PPIAP23, TRIM34, RPL17P11, CDC14B, DYNLT2B, RNF217, ZBTB7C, SETP5, CPA5, VCPIP1, EPYC, SFR1P1, RPL35AP32, CYCSP51, DSE, CD44, CKMT1B, ATP8B1, SAMD4A, LCE1E,
DUOXA2, MT1F, ETV7, TRBV6-9, ABLIM1, KRT16P6, RPL9P5, WDR47, GAPDHP32, LRATD1, TMEM171, HNRNPA1P51, LUZP2, TBC1D3D, SLAMF7, IFT70B, DNAH3, APOL6, LAD1, SSPN, TTYH2, CD9, ZNF141, CFAP61, RPL5P5,
CYP4B1, CCDC6, HSPA8P6, DOCK9, MIGA1, SAMD12, B4GALT5, KRT76, FOLR3, BNIP3P10, SETP14, LDHAP2, HMCN1, SRPX2, RICTOR, BNC1, SEPTIN7, GH2, ABTB3, YAP1P1, ST13P3, TLR5, KLHL7, FHOD3, LCE5A,
CEP350, RPL17P1, SPAG1, ADAD2, KIR2DL1, KCTD3, TRPV6, GAS2L2, NTRK2, RPL7AP8, RPL37AP1, TCHH, HMGN2P38, NPTN, ZC3H11A, MGAT4EP, CSF2, CRCT1, ACSM6, PTMAP3, GAPDHP66, MMP12, CEACAMP10, GAPDHP61, CYCSP20,
HOXC11, MECOM, OPN3, PYGL, CXCL1, SNRPGP15, TLCD2, ARTN, AK4P6, CICP7, RPL39P38, VSIR, AP4E1, FTH1P4, SERBP1P6, OOSP1P2, GRAMD2B, ATP6V0CP1, BTBD18, FTH1P3, H3C7, MR1, RPS20P4, TRIM38, BTF3P2,
PTPN20CP, FLACC1, ERBB4, DNAJA4, DAPK1, APOL3, HEATR4, RPL36AP53, CNEP1R1, MTRNR2L5, TLR3, FTH1P5, SERPINB5, COL17A1, PLEKHG3, CMTR2, SMOC2, GGT6, DNAAF19, MRPS21P9, SP100, EEF1GP4, CSNK2A3, BMAL2, SKIL,
CACYBPP1, RYR1, RPL35AP35, RPL7P48, LARP1P1, SYNDIG1, IDNK, OPTN, NACAP8, RLIMP1, ABCA12, ACAP2, GLTP, SAMD13, ITGA2, KRT18P45, TPT1P7, IFT38, DENND1C, SACK1A, CTTNBP2NL, VDAC1P2, SEBOX, GNAQ, RPL23AP2,
FUNDC2P4, BNIP3P39, CD70, PLEKHA7, NACAP5, HCAR3, CFAP206, PRR15L, KRT3, XDH, SNX29P1, FABP3, RPL6P8, EIF4E2P1, GSDMC, RHOD, PKD1L3, ADGRG6, CPNE3, CASK, UBA52P7, TAGAP, VN1R21P, FHIP1A, MMP20,
HOXA10, AAGAB, PHACTR2, KITLG, NDFIP2, SETP4, SETP2, CYP1B1, DNAJB3P, ALK, CCDC191, HS3ST1, CWF19L2, DYNLL1P7, C9, RPL17P43, SAR1A, OR13D3P, RPL30P3, BBS2, EIF3EP1, NEFL, SLFN12, YWHAZP2, PPP2R2B,
VGLL3, NDUFA9P1, CACNG6, HRK, TPST2P1, SNX30, TYRO3P, MXD1, TIPARP, BCO1, PERP, TAS2R42, NOP56P2, GJB5, C2CD4D, MST1R, MTRF1LP2, B3GALNT1P1, BFSP1, IFIT1, RPL5P14, RASSF5, RAET1G, FTH1P11, MRPS18CP6,
OR2AO1P, GDF6, GPR132, GNRHR, MRPS36P4, EMP2, IL1RAPL2, EEF1A1P15, SLC17A8, H2AC8, FGFR2, RPS7P1, SLC47A2, PRRG2, WNT10A, ZSCAN12P1, SYNE2, ZMYM1, SLC25A5P4, LGALSL, MTND5P32, OTUD1, MYOF, DDX18P1, IFI44,
BDKRB2, HMGB3P2, SPATA7, RAPGEFL1, RPL6P27, ZNF221, PPIAP22, SCN4B, ZNF644, SPTA1, VWF, FRMPD2B, DUOXA1, GBP6, SLCO2A1, PLEKHA1, ARL6, RPL39P34, MPP7, OLFML2A, BTF3P10, RPL21P13, RC3H1, SLITRK6, BAALC,
H1-3, RPL7AP6, SEPTIN14P2, TSPAN16, RPS20P14, CAV2, MGAM, KRT17P1, MID2, HORMAD1, RYKP1, PIK3IP1, RPSAP41, MAPK13, IFT70A, ZFP3, SEMA6D, AKAP13, SNAI2, CHMP4C, SOX15, TEX101, CLINT1, ATP13A3, RPS24P6,
HCAR2, MT1JP, AHR, THAP12P7, FBXW2, HMGN2P36, ZNFX1, ST13P20, RPL21P11, IFITM1, SERPINB12, AKAP3, SORL1, CYP51A1P3, TXNP1, CDH13, FOXR1, BIVM-ERCC5, RHOBTB3, SETP8, MYZAP, NDUFA5P1, SGPP1, TPT1P14, AJAP1,
LRATD2, CT62, SMCO2, RPL9P28, PSG7, TMEM125, AGAP10P, CDH1, TNFSF15, SEPTIN7P8, TSPAN2, CYP39A1, IDO1, CHRM3, ANXA2P2, TAX1BP1, EPS8, HS3ST6, MUC16, KIF27, RBM17P1, LDAF1, INHBA, PSMD10P1, ZBED2,
SERPINB13, ATG14, PSMC1P5, ITGB8, TMSB10P2, TG, HOXA2, LEMD1, RAB22A, SETP6, C1QL3, PAQR7, CDH3, IL20RB, RPL31P63, GLUD1, ITGB7, RPL7AP10, RPL7AP65, SPINT4, KLK10, NTF4, ADIRF, EPHA4, PLSCR1,
IGHE, SAMD9L, GJB4, PRSS3, H2BC10, SERPINB10, EIF4BP5, CARD6, HMGN2P7, ENTPD7, ITGB4, LYPD2, CCN3, PROM2, ZNF436, KRT87P, TTC8, LIMCH1, SNTB2, BARX2, EZR, TM9SF2, TMBIM1, KLHDC9, ZBTB1,
SORCS2, IFIT2, TDRD7, CLDN8, RIBC1, JDP2, RPS6P8, FERMT1, ARHGEF4, HMSD, NDUFB1P1, EEF1A1P24, RIN2, SMIM35, BANF1P4, ITLN1, LY6K, IFITM10, KRT18P41, FANK1, FGF11, FTH1P12, GALNT18, NNAT, PRKCI,
FAT3, SPMIP10, SNRPGP4, ABHD17C, EPGN, BNIP3P25, PKMP5, LGALS9, GAPDHP55, LYARP1, RPL7P32, LIPM, MMP1, GDAP2, SCNN1G, EPN3, SAMD15, TNFAIP8, KLF5, LMO7, MBD2, TMEM67, RPL10AP1, HIPK3, LRRC1,
ALCAM, SLPI, HOXA1, HMGB3P14, MAB21L4, LCOR, RPL35AP30, PLCG2, TRANK1, RGS21, VPS13C, NLRP2, BLZF2P, THSD7B, ADRB2, FZD6, SLC44A1, H2BC1, BMS1P3, CYP27C1, CRB3, RPSAP5, LGMN, FRMD5, SLC4A9,
KRT19P1, DDX60L, DDX43, PTPN13, ZNF418, NWD2, DGKA, NT5C3A, IL36G, USP32P1, NLRP3P1, GALNT12, UBA52P5, TBC1D2, NUTM2E, TAS2R41, TP53TG5, SDR42E1, RBM17P2, CEACAMP11, CD46, KRT14, GPR21, MAMDC2, THAP10,
RPS26P49, CAV1, DCAF13P3, RIPK4, ETV3, RAB3D, MRPS15P1, CLTRN, MBOAT1, RPEP4, VPS13D, CYP1A1, VPS35P1, PSG3, BRWD1P3, PTPN2P1, NRSN1, FBLIM1, SLC10A1, FTH1P10, MAL2, INAVA, ZNF763, KRT1, RPL7P25,
NPM1P37, SLC60A1, HOXC10, ZNF704, PMS2P6, PPARG, STYK1, NLRP10, VN1R80P, SLC22A15, KLK13, OR7E13P, RIOK3, MARVELD3, TMED10P2, MMP7, RPTN, KRT4, EEF1A1P8, RNF128, RPL12P41, BCO2, HPGD, OAS1, ABCA13,
SIK1, TACSTD2, ST6GALNAC5, HNRNPA1P45, MMRN2, NDUFB11P1, ACBD5, SSX7, CSNK1G1, NT5E, PATL2, H1-5, MAT2B, FUT9, PPEF2, TUT7, IQGAP1, RPS12P5, TMC1, DLK2, TEX21P, VGLL1, RPL5P13, FRMD6, BLNK,
FOXN1, CARD16, IFNA22P, PCSK5, CEACAM5, B3GNT5, BHLHE41, THRB, RSPH1, CAPN8, P2RX6P, CBR3, RPL7AP60, CTDSPL, KLK5, CHMP4BP1, RPL7P23, UBA7, PLA2G4E, FAT2, HNRNPA1P33, IL10RB, WNT9A, PRDM8, HOXC13,
S100A9, RPS3P2, CRYBG2, MYO1B, KRT13, ATP5MC1P4, KRT6A, ITGA6, PAIP1P1, TMSB4XP2, EPS15, ATP6V1B1, SCNN1B, PTPN14, DDX6, USP31, CAPNS2, RLIM, ATP10D, TACC2, RPL27AP5, TBC1D29P, TTF1, ZNF14, RALA,
TSTD1, STON1-GTF2A1L, KLF3, DLG1, ASS1P5, PHLPP2, PAX9, RPL39P36, FRG1JP, FGD4, TRIM7, DCDC2B, MPZL2, PPIAP30, YAP1, OLFM4, THSD4, TCEAL1, TRIM26BP, FTH1, USP43, RPL21P3, VTCN1, TNFAIP2, RPS27P15,
DTX3L, ARHGAP42, ERCC6L2, RPL7P27, ARHGEF37, RAB11A, OSBPL3, UNGP3, TPRXL, STN1, SCGB1D2, HNRNPRP1, SFT2D2, SLC15A3, NTF3, ANKEF1, LAMB3, C1QBPP2, LMBRD1, AP1S3, KLF8, DKK1, SDCBP2, CAMK2A, PDP1,
ENDOU, HNRNPCP2, RABGAP1L, ARHGAP32, MYLK4, ACER2, GBP2, STK4, IRF9, ACTG1P10, CACUL1, FGFBP1, RARG, LYST, C1orf116, IFIT3, ZXDA, ANO6, HOXC12, VEGFC, NGF, LGR6, EQTN, DENND2C, EIF4A2P2,
MORC3, DIPK1A, VDR, PGAP4, RPL27AP, GPR87, ANOS1, KPNA7, HTR7, IRF1, ULBP3, SDCBPP1, KDSR, SLC10A2, PLAAT2, ZNF625, ZNF33B, N4BP1, MUC4, TMEM87B, ACKR3, HMGB1P41, RPS3P7, PGLYRP3, FOXO3,
USH2A, EEF1A1P14, KMO, PDCD4, SOX7, PTK6, FGF14, ARFGEF1, UGT1A7, GALNT5, RGS7, SLC12A6, PDGFD, SHROOM3, TGFA, PLCXD2, BOLL, TPT1P4, H1-4, ZNF365, KRT17, LACTB, PSCA, GOLGA2P9, ALOX12P2,
PTPRB, DNM1P47, EPSTI1, CDH5, PLEKHF2, PDLIM1P1, CTXN3, BLCAP, RPL7AP30, LRTM1, POU2AF3, REC114, PEX11A, ZNF292, EHF, RPL7P10, MYO9A, RBM44, IFNL2, GPR161, EFS, SPDYE1, NDUFAF4P1, COBLL1, PSG1,
PRNP, STON1, TPT1P3, IFNK, GTF3AP2, GLYAT, TMOD3, EEF1A1P17, LYPD6B, ZNF41, PRSS22, FMN1, ATOSA, OVOL1, TRIM16L, HMGN2P32, KLK12, RPL36AP13, DEFB1, EHHADH, RPL37AP8, EEF1A1P30, SETSIP, FAM25G, PPP1R36,
ZNF214, KPNA4, EXOC6B, ZPR1P1, UGT1A8, IMPG1, MKRN2OS, ALPG, WFDC10B, UGT1A1, GAPDHP22, EEF1A1P26, TGM1, GSPT2, ADH7, STON2, FAM182B, UPK3BL1, MPRIP, IFIT1B, SPINT1, RPL21P1, HSPA8P5, RPL39P5, GAN,
RPS14P4, SMIM2, TMEM40, TLK2P1, PPIAP15, NACAP2, ARPC3P2, EXPH5, SYTL4, RPS10P18, ARL2-SNX15, LRRC37A, TOR1AIP1, LIPA, PSORS1C1, CEP162, DNAJA2, RPL36AP10, RPL26P35, KRT18P4, ANXA8, CYLD, ZNF133, EEF1A1P36, TRIM16,
SPANXN5, TRIM5, IFNE, SMIM5, PCMTD1, CDC42P1, F2RL1, MAP3K2, MLKL, EDARADD, SPRR4, PLAC8, SLC31A2, DENND2D, NTAN1P2, FBXO39, PLGLB2, ADGRF4, KERA, CYP3A7, NUTF2P6, PPP1R3D, SLC34A1, ATP5PDP1, TSPAN8,
SLC44A2, PLAAT4, RNF19B, EMB, ITGB6, CDS1, ZNF29P, SLC22A3, ALDH1A3, EPHB2, IL36RN, CAPG, RNF39, THBS1, MMP14, COX6B1P3, MTND2P11, FOXE1, ANXA8L1, RNF223, KARS1P1, ATP6V1H, DSG2, PSMB8, KCNB2,
RPL6P30, NDUFB4P11, SVIL, PLEKHH2, MCTP2, RPL7AP4, PIH1D2, GRIN2A, ZNF845, PKMP2, HES5, IRF6, RPL12P20, GIPC2, ABCA5, IL22RA1, MYH16, XAF1, ZBTB43, SAXO2, ANKRD2, BSNDP2, CD109, TTC9, PLEKHG6,
ATP5MC1P6, RPL7AP3, RPS27P20, H2BC9, ARHGEF28, MAOA, MYO5B, ALPP, ATF1P1, SET, IRF5, TNS4, H2AC17, SUMO2P18, NR5A2, FXYD3, XKRX, MIPEPP3, ANKK1, RPL6P2, PRKAG3, F11R, ATP6V0E1P3, KDF1, CYP2S1,
HSBP1P2, VSIG10, NARS1P2, BTF3P12, RPL21P129, ADAM10, USP28, RPS12P26, CRYBG3, NIP7P2, PRELID3BP10, TP53AIP1, ACOXL, RAET1L, CA3, ZNF12, MIS18BP1, CHIC1, CTBP2P6, BTG2, ZNF510, GAREM1, NIPAL4, RBBP9, NET1,
ACTL10, METTL15P1, MUSK, RAB37, RHEBP3, CROT, ITM2B, EGFR, ACP3, H2BC27P, OR2A3P, RPL7P47, SLCO3A1, HSPA8P16, SPATA31D5P, MB21D2, DSG4, STARD5, SLC2A9, ZNF860, ARHGEF12, HOXD11, ZNF229, ASIC2, GANC,
CEACAMP5, CD24, RPL23AP15, SRD5A1P1, NKX2-8, RRAS2, RPS27P23, RPS27P22, ZC3HAV1, RPL12P12, GLULP5, RMND5A, GNA15, RPL36AP26, ADRA1B, ZDHHC13, UMODL1, LIPG, APOOP4, AOAH, RPS27AP3, ANXA2P3, GRIN3A, LDHAP1, NEMP2,
MX1, TXNP2, RPL4P1, ZFP42, RPL12P10, CTSV, VSTM5, CALR4P, FBXW10B, CTNNA1P1, BMP2, CYP4F24P, DCAF13P1, EEF1B2P1, IGFBP6, RPL12P26, H3C11, CYP2A13, ERCC6, SRP68P3, MOB3B, PRR13P1, BTBD10, CLDN16, CCSER1,
RPS20P24, ARID5B, NIPAL2, SP110, RPL23AP1, CNTN1, RPS26P8, SH3TC2, MTMR11, SLC44A3, UGT1A2P, EPHB3, ASB2, HNRNPA1P14, HMGN1P14, PLCZ1, TMEM256P1, PNLIPRP3, PTPN20, ADGRL4, MT1E, IGSF11, SETP9, SPATA9, SOWAHC,
CCDC186, MRPL53P1, CLCA2, ZNF204P, CLEC4E, OXR1, EDIL3, RAP2B, FAM8A6P, HERC2P7, RNASE9, CTSH, FLNB, POF1B, RBM22P5, ZZZ3, YBX1P7, TES, ITCH, SERPINB3, CNOT6LP1, GPRASP3, RPL29P19, MTCO2P15, KLK11,
HDGFP1, DLL1, TRBV29OR9-2, EIF4A1P8, PDZD2, EEF1A1P39, ANXA2, CGB7, GSN, PLA2G2F, ACTRT3, HDAC9, PTBP3, OSTF1, LDHAL6B, SPTLC2, HLA-Z, RNF20, VPS35, RTKN2, GH1, RPL9, RANP3, PPP2R3A, ARL14,
CYP4F3, ACE2, RAD1P2, H3C8, S100A11P2, KRCC1, SNRPCP11, MEGF9, ZNF600, RB1CC1, EVC2, MRPS10P2, FDPSP7, PTPRR, SETP10, ABL2, IFITM9P, ATP1B3, CHD9, LRRC38, AP1M2, MITF, PRRG4, TTBK2, MAML2,
NIPAL1, STAC, ZNF114, FCAMR, STK3, ARHGAP23, ADK, ZNF658B, KCNJ15, AMIGO2, PLA2G2A, NSFP1, PPM1L, ASB7, NMI, NECTIN1, LEKR1, TSSK1B, BIK, CAST, LGALS3, BLOC1S5-TXNDC5, MISP, FGD3, FMO9P,
ANXA9, H4C5, RNF149, AK4P1, GAPDHP2, HDAC1P1, ANXA2P1, TFAP2C, PPP4R1L, CCL3L3, ALDH3A1, MICOS10P2, RPL37P23, P2RY2, IDH1, FTH1P21, FEM1B, SLC39A2, SNCG, DST, RPL12P11, EIF4BP2, PTER, TPT1P2, TRIM29,
PATJ, ABRACL, STAT1, ETS1, PLLP, MARCKS, INPP4B, HPSE, ARHGAP23P1, ZNF165, ID4, CLXN, DTX4, KCNJ13, RPS2P44, MINDY2, BROX, SEMA3A, SPRR1B, GALNT7, SPATS2L, H4C2, EDAR, LRRC8D, SDR16C5,
SOCS5P2, CYP2B6, TGM4, IL1B, NDUFA8P1, RPS23P1, TPI1P3, RDH10, ATP6V1G1P6, TOX4P1, MFSD6, ALDH3B2, EIF5AP3, RAB25, CFAP57, ZMYND15, RPL26P37, ARHGAP5, GSTO2, RBM43P1, PALMD, EEF1A1P41, EEF1A1P31, WFDC3, DAAM1,
RPS3AP34, PTAFR, NPY4R2, IRX4, DUSP10, R3HCC1L, CCDC80, IL7R, OR2A7, RPL4P3, ABHD3, TLR2, DYNC2H1, REEP3, ZNF488, TMSB4XP6, RPL23AP72, GCNT7, HRNR, RPL17P25, PRODH, HSPA8P18, AGR2, P3H2, GOLPH3L,
WWP1, CREBRF, ECEL1P1, ZNF699, RPL36AP40, ARHGEF5, CYCSP4, RPL7P13, CXCL6, RPS12P27, TPT1P5, DLX3, CD200R1, RPS4XP21, BEX5, HERC6, PADI1, ZNF112, OR2C3, RASA2, RPL37P2, PFKFB2, COPZ2, NALCN, GCSAM,
MTRNR2L2, LRRC37A15P, KRT16, PPP1CB, CPEB3, EHD4, RPL37P1, ICE2, EEF1A1P29, FTH1P2, BNIP3P5, FRG1KP, H4C16, LYSMD2, HSD3BP5, SETP7, PGAM1P12, FTH1P15, PLAC9, LYPD6, TRIM69, SPATA12, NUDT21, KCTD1, TMPRSS11E,
EEF1A1P2, SAMHD1, ZNF148, RPEP6, HSPE1P28, PGAM1P9, ENPP7P14, MARK2P4, ZBTB6, ADAD1P2, FRRS1, CA2, OR2A13P, H2AC10P, DAPP1, RPS3P6, SIX4, CALB2, MTATP6P26, GCNT1P3, H4C13, SAMD9, TNFSF10, RPL7AP2, ABCC5,
MBP, H3C3, HLA-K, TRIM2, PDLIM1, PPIAP33, SLX4IP, OAS2, CREG2, MDFI, SLC35A3, RASEF, PITPNM3, RGS17P1, ADHFE1, CFAP45, RASAL2, PSMC1P9, RASGRF1, HSD3B2, VPS4B, IL1A, ELAVL2, TMEM95, CBX3P9,
CMPK2, NRG4, ATP5MC1P3, UPK3B, TMEM41B, TSPAN3, PSMC1P10, SCD, PLPPR5, NKX1-2, SERINC5, DMRT2, FYB1, MAP3K5, DYRK2, HINT1P1, NMNAT2, ATP5MFP6, RPS20P32, PLXNA2, FRMD3, HMGN2P35, PEX13, BCAR3, MATN2,
RIGI, HMGB3P10, ECEL1P2, GBP3, CYP2AB1P, RPS12P21, MARCKSL1P1, CGN, CCDC144A, TCHHL1, TXK, NECTIN4, MT1L, TEDDM1, ELF3, IL7, HNRNPA1P76, RPL31P35, HACD2, EML5, KRT9, HNRNPKP2, LARP4P, HSPD1P11, ITPRIPL2,
CLDN24, NRIP1, FAM151A, MYH14, CNGA1, TJP2, OR6J1, IFIT6P, SPA17P1, PVRIG, LIMA1, TMSB4XP4, GKN2, RPL7AP66, DPRXP3, HSBP1P1, TMEM117, OOEP, KLF7, SYT2, EFCAB7, MANSC4, UBR1, FSIP1, GAPDHP39,
TRIM21, GOLGA5P1, HECA, VAV3, SETX, CCR3, GJB3, ANKRD22, IL20RA, PSG6, WASH4P, UNC5B, B4GALT4, RPSAP60, RPL4P6, LYPD3, SIRPB2, ABHD17B, CKMT1A, PKHD1, NUTM1, PLXDC2, PPIEL, CYSRT1, GRHL2,
NOD1, WFDC13, RSPRY1, CDC50B, VPS13A, RPL34P22, NBPF10, OR7E91P, RND3, SLC68A2P, BUD13P1, NBPF25P, BBX, PLS1, CNGA4, NRG1, RPL12P21, CASQ2, SLITRK2, APCDD1, RNF13, ZNF709, IGKV1OR2-108, TMEM154, SLC49A4,
RC3H2, DBNDD2, PHB1P2, NDUFB4P10, TMC7, YWHAZP5, RPL7AP57, THAP12P3, RPL12P13, AHNAK2, NCF2, STK39, PGAM1P5, SLC37A2, AJUBA, POU5F1P4, SF3A3P1, MAST4, GRIK2, FOXQ1, GCNT1P1, SAMD8, PSD4, ALX3, CD47,
KLK8, IGFBP3, ARSI, ATP2C2, HSPA8P7, SYDE2, STK24, OSTCP1, ZNF572, PRR15, TRIM22, PTPRZ1, ZNF564, BNIP2, LYPD1, SGO1P1, SLC25A39P1, TSPAN1, SLURP1, DSG3, RCAN3, PCED1B, HR, RAP2CP1, DNAJC13,
HSP90AA5P, HOXA9, PSMB9, MTRNR2L7, NEURL3, PTPN3, RPL36AP51, CNTNAP3, SCDP1, ST13P6, NR2E3, CYMP, PTK2, PSMA2P2, ICE2P2, TNFRSF11B, RPL23AP70, RPL23AP23, JPH2, SECTM1, NMU, ST13P11, KRT7, IFIT5, RPS7P7,
H3P26, XRN1, CATSPERD, RPL12P32, CERS3, KLF15, NDUFAF4P3, RPL35P9, RNASE3, TMEM139, PTGER2, HSPD1P3, H4C1, HAS2, ZNF502, SUSD4, VSNL1, SH3RF2, SLC52A3, H2AC14, NOXRED1, CCDC33, RAD51AP1P1, S100A11P1, ZNF861P,
CSH2, H2BC26, EIF2AK2, ERCC5, NIBAN1, H2AZP6, OR10Y1P, CCNL2P1, SOST, EFCAB14, PPIAP11, CDS2, TRERF1, IGFL1P1, ARL10, KRT17P3, CASP1, ANXA1, ZNF487, SLC2A3P4, MARCO, WARS1P1, PLA2G10, RPL29P3, H2AC16,
ST6GALNAC2, HLA-DPB2, NDUFAF4P4, KRT15, ATP2B4, TCN1, SPAG16, ANO1, VPS26AP1, CCL22, PIGB, NIPAL3, PDCL2, PDE5A, RPL13P6, SORCS3, EPHA1, CLDN1, EEF1A1P21, SLC9C1, CCNB2P1, ATP1A4, ATP6V1A, RPL23AP18, CARD17P,
LPAR1, ZNF155, OSBPL1A, LRRC7, NONOP2, HLA-V, UGCG, SLC17A5, RPL21P6, EEF1A1P27, FBP1, TRBV30, RPL7P38, PCDHGB5, RPL23AP90, RPL30P2, FOXJ1, RAC1P3, EVI5, SH3YL1, BACH1, BIRC2, PRR32, H2AC21, SETP22,
LY6G6C, SFN, CALHM3, PTGES, SWAP70, RPL7P58, PBX1, FAHD2P1, FUT2, CASP4, ZNF91, ZBTB25, FTH1P8, EMP1, POLR2M, PI16, RPL21P17, CLCA4, GALNT3, PRXL2A, BICDL2, CASQ1, GRAMD1C, B4GALNT3, TMSB4XP8,
B3GALT2, RTP4, CSHL1, RPL7P15, EVA1A, TRIM31, FNDC3A, ASCC3, PSTPIP2, NANOGNBP2, ZNF185, SLC2A12, MMP10, LPCAT2, FAM153A, EEF1A1P22, SYT14, JAG1, CYP3A51P, RPL7AP15, BIRC3, PTEN, FGD6, S1PR5, NOTCH2NLA,
TRIM51JP, KAT14, HS3ST2, MRPL42P4, ALG1L1P, GRHL3, TPT1P6, CALM2P4, RPL21P38, SQOR, EEF1A1P10, TTC23, GOLGA7B, RAB38, GDI2P2, MT1P3, CCL17, NBL1, ASS1P11, PHGR1, NMRK1, RPL34P21, PPP1R14C, ADH5P2, EEF1A1P7,
RASSF6, ELK4, RPL23AP64, CCL3, S100A7, EPB41L1, RALGPS2, VN1R5, AGRP, ANKRD65, ST14, RPL17P51, TSC22D3, RPS4XP23, RSL24D1P6, SLC6A11, HLA-F, IFI6, ERP27, KRT8P48, LPAR5, NHS, RPL7AP14, RNASE7, ARHGEF3,
TMEM45B, CFAP144, EIF5, CLIP4, LHFPL6, CD86, RPS20P1, FTH1P22, KLHL13, KCNK1, BNIP3P8, TMEM245, TIAM1, RPL5P11, ESRP1, RTN4RL1, TRPV4, LCN2, TMPRSS4, LYPD5, MEAK7, EPHB6, ZNF354B, B2M, IFT80,
ZNF75BP, RIT1, RAPGEF3, PIR, OAS3, TASP1, PPFIBP2, H2BC17, ALS2CL, WDR74, BBOX1, FNIP1, SLC6A2, ZNF285, SLK, RPS11P1, TPMTP2, ZNF658, GCOM1, CCND2, KLK7, SLC10A6, MPPED1, SETBP1, UBE2L6,
RPL5P6, RPL7P51, ZNF525, ZNF354C, BMP3, RPL23AP67, HSPA8P9, OR7E2P, MAPKBP1, ASTE1, TPT1P9, CCDC89, IFI27, H3C12, HSPA2, ZNF350, LIPH, FTH1P20, SNRPGP10
